# Exc L5 THEMIS RGPD6, allen brain

Organism: Homo sapiens
Source: Human Reference Atlas ASCT+B tables
Organ: allen brain
References: Bakken, Trygve E et al. 2021. “Comparative Cellular Analysis of Motor Cortex in Human, Marmoset and Mouse.” Nature 598 (7879): 111–19. https://doi.org/10.1038/s41586-021-03465-8.; https://doi.org/10.1038/s41586-021-03465-8

Gene markers (3):
LOC105371663, THEMIS, DDR2

Located in: Primary motor cortex
